Set: Mayer-Rokitansky-Kuster-Hauser syndrome
Species: Homo sapiens
Database: Enrichr library Rare Diseases AutoRIF ARCHS4 Predictions
Set type: genes associated with a disease
Resource: https://amp.pharm.mssm.edu/geneshot/

Genes (200):
ACSS3, ADAM33, ADAMTS1, ADAMTS2, ADAMTS7, ADGRL2, AFDN, AFF4, AJUBA, ALDH7A1, AMOTL1, AOPEP, AOX1, APBB2, ARHGAP28, ARHGEF12, ARMC9, AS3MT, ASAP3, ATP2B4, BMPR1A, BMPR2, C7, CALD1, CALU,
CCBE1, CCDC8, CDC42BPB, CDH11, CHST3, CKAP4, CLMP, CNOT12, COBLL1, COL12A1, COL16A1, COL1A1, COL1A2, COL5A1, COL5A2, COL6A3, COLEC12, CRIM1, CTNNA1, CTNND1, CTTNBP2NL, CYP11A1, CYP11B1, CYP17A1, CYP21A2,
DAG1, DDR2, DENND2B, DIP2C, DLG5, DOCK1, DOCK7, DSEL, DST, EFEMP2, EHD2, EVC, EXT1, FAM114A1, FBLIM1, FBLN1, FBN1, FERMT2, FKBP10, FKBP9, FLRT2, FREM2, FRMD6, FSTL1, GAS1,
GATA6, GLI2, GLI3, GNG12, GPX8, HDLBP, HLCS, IFT38, INHA, IRS1, ITGA1, JCAD, KANK2, KCNK3, KDM5B, KIAA1217, KIAA1671, KIRREL1, LAMA2, LAMA4, LAMB1, LAMB2, LDLR, LMO7, LPP,
LRIG3, LRP6, MAGI1, MEAK7, MKX, MPDZ, MRC2, MXRA7, MXRA8, MYH10, MYLK, MYO1B, NAV2, NCKAP1, NEO1, NF1, NFATC4, NID1, NR5A1, NRK, NXN, OBSL1, P3H1, P3H4, PAPSS2,
PARVA, PCDH18, PDGFRB, PKD2, PLA2R1, PLOD2, PLXNA3, PPFIBP1, PTK2, PTK7, PTPN13, PTPN14, PTPN21, PTPRG, PTPRK, PXDN, PXYLP1, RAB3B, RAI14, RASSF8, RBMS2, RCN1, RECK, RPGRIP1L, RYK,
SASH1, SBF2, SEPTIN10, SEPTIN11, SERPINA5, SERPINH1, SGCB, SH3BP4, SH3PXD2A, SH3PXD2B, SHROOM3, SLC2A10, SLC35F5, SLC47A1, SMAD5, SMARCA1, SNTB2, SOWAHC, SOX13, SPARC, STAR, STARD13, SULT2A1, TANC1, TANC2,
TBX3, TCTN1, TCTN2, TEAD1, TEAD3, TENM3, THSD4, TJP1, TMEM106B, TMEM47, TMEM98, TRPM4, TUSC3, TWIST2, TWSG1, UACA, USP53, VASN, VGLL3, VSTM4, WTIP, WWC2, YAP1, ZNF462, ZNF532
